phosphotransferase activity, phosphate group as acceptor
Pseudomonas aeruginosa PAO1, Gene Ontology annotations

Catalysis of the transfer of a phosphorus-containing group from one compound (donor) to a phosphate group (acceptor).

Identifier: GO:0016776
Parent terms: is a transferase activity, transferring phosphorus-containing groups
Child terms with annotated genes: nucleoside diphosphate kinase activity (4); phosphomethylpyrimidine kinase activity (1); polyphosphate kinase activity (5); thiamine-phosphate kinase activity (1); ribose 1,5-bisphosphate phosphokinase activity (1); polyphosphate:AMP phosphotransferase activity (1); deoxynucleoside phosphate kinase activity, ATP as phosphate donor (2); nucleoside monophosphate kinase activity (4)
Aspect: molecular function
Evidence codes: IBA biological aspect of ancestor; IEA electronic annotation

Genes annotated directly (5):
- PA1769 (phosphoenolpyruvate synthase regulatory protein): enables, IEA
- PA3310 (hypothetical protein): enables, IBA
- PA1972 (hypothetical protein): enables, IBA
- adk (adenylate kinase): enables, IEA
- PA4517 (hypothetical protein): enables, IBA

Further genes annotated to more specific terms (16):
- cmk (cytidylate kinase)
- gmk (guanylate kinase)
- ndk (nucleoside diphosphate kinase)
- PA0141 (hypothetical protein)
- PA2428 (hypothetical protein)
- PA3373 (hypothetical protein)
- PA3455 (hypothetical protein)
- PA5422 (hypothetical protein)
- ppk (polyphosphate kinase)
- ppx (exopolyphosphatase)
- pyrH (uridylate kinase)
- sucC (succinyl-CoA ligase subunit beta)
- sucD (succinyl-CoA ligase subunit alpha)
- thiD (phosphomethylpyrimidine kinase)
- thiL (thiamine monophosphate kinase)
- tmk (thymidylate kinase)
